GO term: protein-succinyllysine desuccinylase activity
Species: Mus musculus
Database: Gene Ontology annotations
Description: Catalysis of the reaction: N(6)-succinyl-L-lysyl-[protein] + NAD+ + H2O = 2''-O-succinyl-ADP-D-ribose + nicotinamide + L-lysyl-[protein].
Identifier: GO:0036055
Synonyms: peptidyl-succinyllysine desuccinylase activity
Parent terms: is a NAD-dependent protein lysine deacylase activity
Aspect: molecular function
Evidence codes: EXP inferred from experiment; IBA biological aspect of ancestor; IDA direct assay; IEA electronic annotation; IMP mutant phenotype; ISO sequence orthology; ISS sequence or structural similarity

Genes annotated directly (2):
- Sirt7 (sirtuin 7): enables, ISS; IBA; IEA; ISO
- Sirt5 (sirtuin 5): enables, IMP PMID:21908771; EXP PMID:22076378; IMP PMID:22076378; IMP PMID:23806337; 6 more
